remifentanil pharmacodynamics pathway
Rattus norvegicus, Rat Genome Database Pathway Ontology annotations

The pathway of remifentanil-target interaction and of the biochemical or physiological responses to drug. The drug is a synthetic opioid analgesic used in general anesthesia. Genetic variations can cause differences in the response of the organism to the drug.

Identifier: PW:0002363
Parent terms: is a remifentanil drug pathway
Evidence codes: ISO sequence orthology

Genes annotated directly: ISO from SMPDB (30):
- Adra1a (adrenoceptor alpha 1A)
- Atp1a1 (ATPase Na+/K+ transporting subunit alpha 1)
- Atp1a2 (ATPase Na+/K+ transporting subunit alpha 2)
- Atp1a3 (ATPase Na+/K+ transporting subunit alpha 3)
- Atp1a4 (ATPase Na+/K+ transporting subunit alpha 4)
- Atp1b1 (ATPase Na+/K+ transporting subunit beta 1)
- Atp1b2 (ATPase Na+/K+ transporting subunit beta 2)
- Atp1b3 (ATPase Na+/K+ transporting subunit beta 3)
- Atp1b4 (ATPase Na+/K+ transporting family member beta 4)
- Cacna1a (calcium voltage-gated channel subunit alpha1 A)
- Cacna2d2 (calcium voltage-gated channel auxiliary subunit alpha2delta 2)
- Cacnb1 (calcium voltage-gated channel auxiliary subunit beta 1)
- Chrna4 (cholinergic receptor nicotinic alpha 4 subunit)
- Chrnb2 (cholinergic receptor nicotinic beta 2 subunit)
- Drd1 (dopamine receptor D1)
- Fxyd2 (FXYD domain-containing ion transport regulator 2)
- Grin1 (glutamate ionotropic receptor NMDA type subunit 1)
- Grin2a (glutamate ionotropic receptor NMDA type subunit 2A)
- Grin3a (glutamate ionotropic receptor NMDA type subunit 3A)
- Htr1a (5-hydroxytryptamine receptor 1A)
- Kcnd2 (potassium voltage-gated channel subfamily D member 2)
- Kcnip2 (potassium voltage-gated channel interacting protein 2)
- Oprm1 (opioid receptor, mu 1)
- Pcsk2 (proprotein convertase subtilisin/kexin type 2)
- Pomc (proopiomelanocortin)
- Scn10a (sodium voltage-gated channel alpha subunit 10)
- Scn1b (sodium voltage-gated channel beta subunit 1)
- Slc6a2 (solute carrier family 6 member 2)
- Slc6a3 (solute carrier family 6 member 3)
- Slc6a4 (solute carrier family 6 member 4)
